Organism: Gallus gallus
Source: Gene Ontology annotations
Aspect: molecular function
Evidence codes: IBA biological aspect of ancestor; IEA electronic annotation

Genes annotated directly (1):
- ITPA (inosine triphosphatase): enables, IBA; IEA

GO term: XTP diphosphatase activity
Catalysis of the reaction: XTP + H2O = XMP + H+ + diphosphate.
Identifier: GO:0036222
Synonyms: XTP pyrophosphohydrolase activity; XTPase activity
Parent terms: is a nucleoside triphosphate diphosphatase activity
